Set: Anammoxosome
Species: Homo sapiens
Database: Harmonizome dataset COMPARTMENTS Text-mining Protein Localization Evidence Scores 2025
Description: An intracytoplasmic membrane-bounded compartment in anaerobic ammonium oxidation (anammox) bacteria, is the site of anammox catabolism. (Gene Ontology, GO_0044222)
Link: http://amigo.geneontology.org/amigo/term/GO:0044222
Set type: cellular component
Association: protein-cellular component associations from automated text-mining of biomedical literature
Measurement: association by text-mining

Genes (109):
- NOC2L (NOC2 like nucleolar associated transcriptional repressor)
- SFMBT1 (Scm like with four mbt domains 1)
- TRIM31 (tripartite motif containing 31)
- CD1E (CD1e molecule)
- CD1B (CD1b molecule)
- CD1C (CD1c molecule)
- CYCS (cytochrome c, somatic)
- RHAG (Rh associated glycoprotein)
- CIAO3 (cytosolic iron-sulfur assembly component 3)
- DERA (deoxyribose-phosphate aldolase)
- RHBG (Rh family B glycoprotein)
- IL17C (interleukin 17C)
- XYLB (xylulokinase)
- RHCG (Rh family C glycoprotein)
- RPS3 (ribosomal protein S3)
- OXSM (3-oxoacyl-ACP synthase, mitochondrial)
- XCL1 (X-C motif chemokine ligand 1)
- SLC27A5 (solute carrier family 27 member 5)
- RAB40AL (RAB40A like)
- EME2 (essential meiotic structure-specific endonuclease subunit 2)
- SIGLEC12 (sialic acid binding Ig like lectin 12)
- RBKS (ribokinase)
- FTCD (formimidoyltransferase cyclodeaminase)
- ALG5 (ALG5 dolichyl-phosphate beta-glucosyltransferase)
- AOAH (acyloxyacyl hydrolase)
- ETAA1 (ETAA1 activator of ATR kinase)
- DELE1 (DAP3 binding cell death enhancer 1)
- PXYLP1 (2-phosphoxylose phosphatase 1)
- GDPGP1 (GDP-D-glucose phosphorylase 1)
- CLTCL1 (clathrin heavy chain like 1)
- RHD (Rh blood group D antigen)
- GH2 (growth hormone 2)
- MED4 (mediator complex subunit 4)
- FPR3 (formyl peptide receptor 3)
- CLTC (clathrin heavy chain)
- PUF60 (poly(U) binding splicing factor 60)
- OSGEP (O-sialoglycoprotein endopeptidase)
- ENC1 (ectodermal-neural cortex 1)
- VARS2 (valyl-tRNA synthetase 2, mitochondrial)
- TJAP1 (tight junction associated protein 1)
- CCS (copper chaperone for superoxide dismutase)
- FBF1 (Fas binding factor 1)
- NAGA (alpha-N-acetylgalactosaminidase)
- DNAH8 (dynein axonemal heavy chain 8)
- CRYGD (crystallin gamma D)
- SCAF1 (SR-related CTD associated factor 1)
- SUCO (SUN domain containing ossification factor)
- RARS2 (arginyl-tRNA synthetase 2, mitochondrial)
- SGTA (small glutamine rich tetratricopeptide repeat co-chaperone alpha)
- SELENOI (selenoprotein I)
- HAMP (hepcidin antimicrobial peptide)
- IARS2 (isoleucyl-tRNA synthetase 2, mitochondrial)
- MXRA8 (matrix remodeling associated 8)
- VARS1 (valyl-tRNA synthetase 1)
- SIGLEC10 (sialic acid binding Ig like lectin 10)
- LNPEP (leucyl and cystinyl aminopeptidase)
- COQ7 (coenzyme Q7, hydroxylase)
- NKRF (NFKB repressing factor)
- SIM2 (SIM bHLH transcription factor 2)
- CWC15 (CWC15 spliceosome associated protein)
- CPA1 (carboxypeptidase A1)
- SPON1 (spondin 1)
- NXN (nucleoredoxin)
- RAB3D (RAB3D, member RAS oncogene family)
- NUP85 (nucleoporin 85)
- GPR17 (G protein-coupled receptor 17)
- IARS1 (isoleucyl-tRNA synthetase 1)
- GRM4 (glutamate metabotropic receptor 4)
- GALK1 (galactokinase 1)
- TBL1X (transducin beta like 1 X-linked)
- R3HCC1L (R3H domain and coiled-coil containing 1 like)
- PTPN13 (protein tyrosine phosphatase non-receptor type 13)
- NOP53 (NOP53 ribosome biogenesis factor)
- ATP12A (ATPase H+/K+ transporting non-gastric alpha2 subunit)
- ATP4A (ATPase H+/K+ transporting subunit alpha)
- NUP133 (nucleoporin 133)
- ISYNA1 (inositol-3-phosphate synthase 1)
- SIM1 (SIM bHLH transcription factor 1)
- CTTNBP2 (cortactin binding protein 2)
- GP5 (glycoprotein V platelet)
- LARS1 (leucyl-tRNA synthetase 1)
- RAB32 (RAB32, member RAS oncogene family)
- LARS2 (leucyl-tRNA synthetase 2, mitochondrial)
- ACSL6 (acyl-CoA synthetase long chain family member 6)
- GRM3 (glutamate metabotropic receptor 3)
- USP1 (ubiquitin specific peptidase 1)
- CBX8 (chromobox 8)
- H1-0 (H1.0 linker histone)
- LOC102724560 (cystathionine beta-synthase like)
- LPP (LIM domain containing preferred translocation partner in lipoma)
- ACSL5 (acyl-CoA synthetase long chain family member 5)
- CTSA (cathepsin A)
- PPP1CC (protein phosphatase 1 catalytic subunit gamma)
- ADCY8 (adenylate cyclase 8)
- GRID1 (glutamate ionotropic receptor delta type subunit 1)
- STOM (stomatin)
- JMJD6 (jumonji domain containing 6, arginine demethylase and lysine hydroxylase)
- DSPP (dentin sialophosphoprotein)
- SHMT1 (serine hydroxymethyltransferase 1)
- ELF3 (E74 like ETS transcription factor 3)
- GRM2 (glutamate metabotropic receptor 2)
- RAN (RAN, member RAS oncogene family)
- HSPB6 (heat shock protein family B (small) member 6)
- PSAT1 (phosphoserine aminotransferase 1)
- TNFRSF11A (TNF receptor superfamily member 11a)
- GFM1 (G elongation factor mitochondrial 1)
- HMOX1 (heme oxygenase 1)
- GLIS3 (GLIS family zinc finger 3)
- PPA1 (inorganic pyrophosphatase 1)
